Organism: Homo sapiens
Source: miEAA, miRPathDB Reactome mature

microRNAs (6):
hsa-miR-96-3p, hsa-miR-224-5p, hsa-miR-2681-5p, hsa-miR-6784-5p, hsa-miR-1282, hsa-miR-652-3p

microRNA set: The role of Nef in HIV-1 replication and disease pathogenesis
